# NONHSAG005685

Organism: Homo sapiens
Source: miEAA, NPInter precursor

microRNAs (4):
hsa-mir-137, hsa-mir-320a, hsa-mir-421, hsa-mir-448
